# developmental and epileptic encephalopathy 51

Organism: Xenopus tropicalis
Source: Alliance of Genome Resources disease annotations
Evidence codes: IEA electronic annotation

A developmental and epileptic encephalopathy characterized by onset of intractable seizures and hypotonia in the first days or weeks of life and severely delayed psychomotor development that has material basis in homozygous or compound heterozygous mutation in the MDH2 gene on chromosome 7q11.

Associated genes (1):
- mdh2 (malate dehydrogenase 2): implicated via orthology, IEA based on MDH1 (Sce), MDH2 (Hsa)

Identifier: DOID:0080433
Synonyms: DEE51; early infantile epileptic encephalopathy 51; EIEE51
Parent terms: is a early infantile epileptic encephalopathy; is a autosomal recessive disease; is a developmental and epileptic encephalopathy
